# Adenolymphoma

Organism: Homo sapiens
Source: Harmonizome dataset DisGeNET Gene-Disease Associations
Set type: disease
Association: gene-disease associations curated from genetic association studies
Measurement: genetic association by data aggregation from genome-wide association and other genetic association studies

Genes (20):
- BSND (barttin CLCNK type accessory subunit beta)
- CKAP4 (cytoskeleton associated protein 4)
- CRTC1 (CREB regulated transcription coactivator 1)
- CRTC3 (CREB regulated transcription coactivator 3)
- DEFA1 (defensin alpha 1)
- DEFA1B (defensin alpha 1B)
- HOXB9 (homeobox B9)
- KRT19 (keratin 19)
- LEP (leptin)
- MAML2 (mastermind like transcriptional coactivator 2)
- NOS2 (nitric oxide synthase 2)
- NPC1 (NPC intracellular cholesterol transporter 1)
- PDLIM7 (PDZ and LIM domain 7)
- RPE65 (retinoid isomerohydrolase RPE65)
- TP53 (tumor protein p53)
- TP63 (tumor protein p63)
- UGT1A6 (UDP glucuronosyltransferase family 1 member A6)
- UGT1A7 (UDP glucuronosyltransferase family 1 member A7)
- UVRAG (UV radiation resistance associated)
- VEGFA (vascular endothelial growth factor A)

Link: https://www.disgenet.org/browser/0/1/0/C0001429
